Organism: Homo sapiens
Source: LncTarD

Positively regulated targets (10):
- S100A4 (S100 calcium binding protein A4): Acute myeloid leukemia, ceRNA(miR-520c-3p), chemoresistance(+); Papillary thyroid carcinoma, ceRNA(miR-520c-3p), cancer progression(+); PMID 30466095, 30384358
- SMAD2 (SMAD family member 2): Urinary bladder cancer, ceRNA(miR-125b), cell migration(+);cell invasion(+);cell stemness(+); PMID 30412716
- NOTCH1 (notch receptor 1): Chronic obstructive pulmonary disease, cell proliferation(+); PMID 33116460
- CDK8 (cyclin dependent kinase 8): Oral squamous cell carcinoma, ceRNA(miR-567), cell proliferation(+); PMID 34267554
- EZH2 (enhancer of zeste 2 polycomb repressive complex 2 subunit): Gastric cancer, interact with protein, cell proliferation(+); Colorectal cancer, interact with protein, cell proliferation(+);apoptosis process(-); Oral squamous cell carcinoma, transcriptional regulation, cell proliferation(+);cell migration(+);cell invasion(+); PMID 26384350, 28112720, 34519570
- EGFR (epidermal growth factor receptor): Malignant glioma, ceRNA(miR-373), angiogenesis(-); PMID 29310118
- GPC3 (glypican 3): Hepatocellular carcinoma, ceRNA(miR-520c-3p), cell proliferation(+);epithelial to mesenchymal transition(+); PMID 30415263
- HOXA3 (homeobox A3): Acute lymphocytic leukemia, transcriptional regulation, chemoresistance(+);EGFR/Ras/Raf/MEK/ERK signaling pathway(+); Papillary thyroid carcinoma, ceRNA(miR-15a-5p), tumorigenesis(+);cancer progression(+); Hepatoblastoma, cell proliferation(+);cell migration(+);cell invasion(+);apoptosis process(-); PMID 30551418, 30375256, 33683826
- SOX4 (SRY-box transcription factor 4): Acute myeloid leukemia, tumorigenesis(+); PMID 32369230
- miR-145-3p: Non-small cell lung cancer, cell invasion(+);cell migration(+); PMID 32096154

Negatively regulated targets (10):
- IGF2 (insulin like growth factor 2): Non-small cell lung cancer, cell migration(+);cell invasion(+); PMID 31210310
- DDIT3 (DNA damage inducible transcript 3): Gastric cancer, histone modification, cell proliferation(+); PMID 26384350
- CDKN1A (cyclin dependent kinase inhibitor 1A): Gastric cancer, histone modification, cell proliferation(+); Colorectal cancer, histone modification, cell proliferation(+);apoptosis process(-); Acute myeloid leukemia, PI3K/AKT signaling pathway(+); PMID 26384350, 28112720, 32369230
- miR-520c-3p: Breast cancer, sponge, cell proliferation(+);cell invasion(+); PMID 28545023
- KLF2 (KLF transcription factor 2): Colorectal cancer, histone modification, cell proliferation(+);apoptosis process(-); PMID 28112720
- PSMD10 (proteasome 26S subunit, non-ATPase 10): Acute myeloid leukemia, PI3K/AKT signaling pathway(+); PMID 32369230
- RND3 (Rho family GTPase 3): Malignant glioma, transcriptional regulation, cell proliferation(+);cell invasion(+);apoptosis process(-); PMID 31819475
- miR-520a-3p: Non-small cell lung cancer, sponge, cell proliferation(+);cell metastasis(+);cell invasion(+);apoptosis process(-); PMID 31064819
- TNFSF10 (TNF superfamily member 10): Acute promyelocytic leukemia, apoptosis process(-); PMID 23649634
- PLK3 (polo like kinase 3): Gastric cancer, histone modification, cell proliferation(+); PMID 26384350

Targets, other relation (1):
- KDM1A (lysine demethylase 1A): Colorectal cancer, interact with protein, cell proliferation(+);apoptosis process(-); PMID 28112720

Regulator (lncRNA or gene): HOXA-AS2 (HOXA cluster antisense RNA 2)
